microRNA set: Ischemic heart disease
Species: Rattus norvegicus
Database: miEAA, MNDR precursor

microRNAs (3):
- rno-mir-378a
- rno-mir-21
- rno-mir-1
